positive regulation of transferase activity (GO:0051347)
Caenorhabditis elegans, WormEnrichr library GO Biological Process AutoRIF Predicted zscore

Set type: genes predicted for the term from their co-expression with genes already linked to it

Genes (200):
aap-1, acs-13, aka-1, B0511.12, C01F1.6, C06A1.4, C09D4.4, C27C12.3, C27D9.1, C32D5.10, C50B6.3, C50E3.5, C50F2.2, cbd-1, cec-10, ced-1, ced-3, ced-5, cgh-1, clh-3, clk-2, cnk-1, cpb-3, cpg-1, csnk-1,
cyld-1, D1044.6, dab-1, daf-1, daf-18, dagl-2, dcap-2, depd-5, dgk-4, dock-11, egg-6, egl-27, egrh-3, ehbp-1, ehs-1, F02E8.4, F12A10.8, F19B10.5, F20G4.2, F23D12.2, F26G1.1, F31F6.1, F31F6.2, F31F6.3, F35G2.1,
F41H10.3, F45F2.10, F47D12.9, F53C11.5, F55A12.5, F56C9.10, fcho-1, fnip-2, gla-3, gld-2, gld-4, gldi-3, glp-1, gls-1, hmp-2, hrde-1, hrpu-1, hsf-1, hxk-1, ikke-1, ing-3, inpp-4B, ints-2, ippk-1, K09E3.7,
K10C3.4, kin-18, kin-4, larp-5, lat-1, let-526, let-711, lin-36, lin-41, lin-45, lst-6, M01B12.4, M02E1.1, M03C11.3, M106.2, maco-1, mask-1, mbk-2, meg-1, meg-2, mes-1, mex-1, mex-5, mex-6, mig-22,
mip-2, mrck-1, mrp-4, mrp-7, mtm-10, mtm-3, nhl-2, nhr-20, nhr-274, nhr-66, nos-1, npp-14, npp-7, npp-9, nte-1, num-1, oma-2, oops-1, osta-3, par-3, pdzd-8, pgap-1, phac-1, phkb-1, pho-5,
picc-1, pis-1, plin-1, plst-1, pod-1, pos-1, pqn-20, ptc-1, ptr-2, puf-10, puf-5, puf-6, puf-7, pup-2, R04E5.8, rabx-5, rcor-1, rev-3, ric-7, rict-1, rin-1, rlbp-1, rog-1, rom-4, rskn-1,
samp-1, sax-7, sel-5, sel-8, set-14, sinh-1, slfl-5, snf-6, spn-4, sqv-5, suco-1, sumv-1, sup-17, supr-1, sur-2, T05H10.1, T11G6.5, T13F2.6, T23B12.6, T28B11.1, tbc-20, tbx-36, tex-2, tol-1, trcs-2,
ttc-17, uba-1, ulp-4, unc-26, unc-40, unc-71, usip-1, usp28, vab-1, W06B4.1, wdr-20, wdr-5.3, wnk-1, xpc-1, Y45G5AM.9, Y50D7A.8, Y56A3A.16, zer-1, zfp-1, zif-1, ZK524.4, ZK688.5, ZK829.9, znf-236, zyg-11
